Organism: Homo sapiens
Source: Enrichr library Rummagene signatures
Set type: gene sets mined from supplementary tables of open-access papers
Resource: https://rummagene.com/

Labelled down (70):
PIK3CB PPP1CB RHOC PLCB1 RHOF RHOU CREB1 KRAS PIK3R3 GNG12 GNB3 ARHGEF6 F2RL2 PIK3CA GNAI3 GNG10 PRKCI PIK3R4 RHOJ MYL12B RELA CAMK2D CAMK4 PLCL1 ITPR1
RHOV ARHGEF9 RPS6KB1 PIK3C2A RHOG GNAI1 ARHGEF3 GATA3 ARHGEF12 SOS1 AKT3 CAMK1 TBP GNB2 NFKB2 RND3 RHOB ATM PIK3CG GNG11 NFKB1 GNB4 PLCB2 PTK2 PIK3CD
ARHGEF2 PLCB4 RHOT1 PPP1R12B PIK3C3 GNA14 MYL9 F2RL3 ROCK1 ITPR2 GNG2 ROCK2 NRAS PRKCE RHOQ PPP1R12A GNAQ MYL12A PIK3R1 PRKD3

Gene list: PMC3281071-pone.0031229.s004.docx-0-Down Regulated Genes 2
Study: PMC3281071
